Organism: Mus musculus
Source: Mouse Genome Informatics, Mammalian Phenotype annotations of single-gene genotypes

Genes whose perturbation gives this phenotype (1):
- Lamp5 (lysosomal-associated membrane protein family, member 5): Lamp5<em1Lmit>/Lamp5<em1Lmit> PMID:35780436

Phenotype: neurite dystrophy
degenerated neurite(s) that may be the end result of genetic abnormalities or inadequate or faulty metabolism
Identifier: MP:0021020
Synonyms: dystrophic neurite
Parent terms: is a abnormal neurite morphology
